Downstream signal transduction
Rattus norvegicus, Reactome, Enrichment Map gene sets

Identifier: R-RNO-186763.1
Note: members projected from human orthologs

Genes (29):
- Bcar1 (BCAR1 scaffold protein, Cas family member)
- Crk (CRK proto-oncogene, adaptor protein)
- Crkl (CRK like proto-oncogene, adaptor protein)
- Grb2 (growth factor receptor bound protein 2)
- Grb7 (growth factor receptor bound protein 7)
- Hras (HRas proto-oncogene, GTPase)
- Kras (KRAS proto-oncogene, GTPase)
- Nck1 (NCK adaptor protein 1)
- Nck2 (NCK adaptor protein 2)
- Nras (NRAS proto-oncogene, GTPase)
- Pdgfa (platelet derived growth factor subunit A)
- Pdgfb (platelet derived growth factor subunit B)
- Pdgfra (platelet derived growth factor receptor alpha)
- Pdgfrb (platelet derived growth factor receptor beta)
- Pik3ca (phosphatidylinositol-4,5-bisphosphate 3-kinase, catalytic subunit alpha)
- Pik3cb (phosphatidylinositol-4,5-bisphosphate 3-kinase, catalytic subunit beta)
- Pik3r1 (phosphoinositide-3-kinase regulatory subunit 1)
- Pik3r2 (phosphoinositide-3-kinase regulatory subunit 2)
- Plcg1 (phospholipase C, gamma 1)
- Ptpn11 (protein tyrosine phosphatase, non-receptor type 11)
- Rapgef1 (Rap guanine nucleotide exchange factor 1)
- Rasa1 (RAS p21 protein activator 1)
- Sos1 (SOS Ras/Rac guanine nucleotide exchange factor 1)
- Src (SRC proto-oncogene, non-receptor tyrosine kinase)
- Stat1 (signal transducer and activator of transcription 1)
- Stat3 (signal transducer and activator of transcription 3)
- Stat5a (signal transducer and activator of transcription 5A)
- Stat5b (signal transducer and activator of transcription 5B)
- Stat6 (signal transducer and activator of transcription 6)
